Organism: Homo sapiens
Source: Enrichr library GWAS Catalog 2025
Set type: genes mapped to variants associated with a trait
Resource: https://www.ebi.ac.uk/gwas

Genes (92):
- ACOT7 (acyl-CoA thioesterase 7)
- ADAMTSL1 (ADAMTS like 1)
- ADCY8 (adenylate cyclase 8)
- ADORA2B (adenosine A2b receptor)
- APOE (apolipoprotein E)
- APP (amyloid beta precursor protein)
- AQP9 (aquaporin 9)
- ASAP1 (ArfGAP with SH3 domain, ankyrin repeat and PH domain 1)
- ATG10 (autophagy related 10)
- ATP1A1 (ATPase Na+/K+ transporting subunit alpha 1)
- ATXN7L3B (ataxin 7 like 3B)
- BARX2 (BARX homeobox 2)
- CACNA2D1 (calcium voltage-gated channel auxiliary subunit alpha2delta 1)
- CDC42EP3 (CDC42 effector protein 3)
- CDH10 (cadherin 10)
- CELF4 (CUGBP Elav-like family member 4)
- CEMIP (cell migration inducing hyaluronidase 1)
- CETP (cholesteryl ester transfer protein)
- CNIH4 (cornichon family member 4)
- CNOT1 (CCR4-NOT transcription complex subunit 1)
- CNTN4 (contactin 4)
- CNTN5 (contactin 5)
- COA1 (cytochrome c oxidase assembly factor 1)
- COL22A1 (collagen type XXII alpha 1 chain)
- CSMD1 (CUB and Sushi multiple domains 1)
- CYP2B6 (cytochrome P450 family 2 subfamily B member 6)
- DMAC1 (distal membrane arm assembly component 1)
- DOK5 (docking protein 5)
- EN2 (engrailed homeobox 2)
- ERRFI1 (ERBB receptor feedback inhibitor 1)
- EXOC5 (exocyst complex component 5)
- FGF12 (fibroblast growth factor 12)
- FGF20 (fibroblast growth factor 20)
- FSHR (follicle stimulating hormone receptor)
- GLT1D1 (glycosyltransferase 1 domain containing 1)
- GMDS (GDP-mannose 4,6-dehydratase)
- GRM7 (glutamate metabotropic receptor 7)
- GSDMC (gasdermin C)
- HERPUD1 (homocysteine inducible ER protein with ubiquitin like domain 1)
- HTR1B (5-hydroxytryptamine receptor 1B)
- IGF2BP1 (insulin like growth factor 2 mRNA binding protein 1)
- ITPR1 (inositol 1,4,5-trisphosphate receptor type 1)
- ITPR2 (inositol 1,4,5-trisphosphate receptor type 2)
- KAZN (kazrin, periplakin interacting protein)
- KIF16B (kinesin family member 16B)
- KLK7 (kallikrein related peptidase 7)
- KMT2D (lysine methyltransferase 2D)
- LCORL (ligand dependent nuclear receptor corepressor like)
- LIPC (lipase C, hepatic type)
- LRFN2 (leucine rich repeat and fibronectin type III domain containing 2)
- MAB21L3 (mab-21 like 3)
- MAN2A1 (mannosidase alpha class 2A member 1)
- MEI4 (meiotic double-stranded break formation protein 4)
- MGMT (O-6-methylguanine-DNA methyltransferase)
- MSR1 (macrophage scavenger receptor 1)
- MTUS2 (microtubule associated scaffold protein 2)
- NVL (nuclear VCP like)
- PCLO (piccolo presynaptic cytomatrix protein)
- PFDN4 (prefoldin subunit 4)
- PFKP (phosphofructokinase, platelet)
- PPARG (peroxisome proliferator activated receptor gamma)
- PRDM2 (PR/SET domain 2)
- PRKG1 (protein kinase cGMP-dependent 1)
- PSD3 (pleckstrin and Sec7 domain containing 3)
- PTPRD (protein tyrosine phosphatase receptor type D)
- PTPRT (protein tyrosine phosphatase receptor type T)
- QPCT (glutaminyl-peptide cyclotransferase)
- RAP1B (RAP1B, member of RAS oncogene family)
- RBFOX1 (RNA binding fox-1 homolog 1)
- RBM19 (RNA binding motif protein 19)
- REG3A (regenerating family member 3 alpha)
- ROBO1 (roundabout guidance receptor 1)
- RPE65 (retinoid isomerohydrolase RPE65)
- RPS6KA2 (ribosomal protein S6 kinase A2)
- RXRA (retinoid X receptor alpha)
- SH3GL2 (SH3 domain containing GRB2 like 2, endophilin A1)
- SLC38A7 (solute carrier family 38 member 7)
- SLIT2 (slit guidance ligand 2)
- SNX31 (sorting nexin 31)
- SRSF6 (serine and arginine rich splicing factor 6)
- SSBP2 (single stranded DNA binding protein 2)
- SSPN (sarcospan)
- STK17A (serine/threonine kinase 17a)
- STON1-GTF2A1L (STON1-GTF2A1L readthrough)
- TMTC2 (transmembrane O-mannosyltransferase targeting cadherins 2)
- TNFAIP8 (TNF alpha induced protein 8)
- TNS1 (tensin 1)
- TRERF1 (transcriptional regulating factor 1)
- UBR2 (ubiquitin protein ligase E3 component n-recognin 2)
- WLS (Wnt ligand secretion mediator)
- XIRP2 (xin actin binding repeat containing 2)
- ZIC4 (Zic family zinc finger 4)

Gene list: HDL LEVELS IN HIV INFECTION
